Leisure/social religious club 6160 3
Homo sapiens, Enrichr library UK Biobank GWAS v1

Set type: genes mapped to variants associated with a trait
Resource: https://www.ukbiobank.ac.uk/tag/gwas/

Genes (17):
ANO4, TNKS, HHLA2, MEF2C, PRSS55, FAM168A, LONRF2, RBFOX1, TAC1, PDZRN4, TSNARE1, SRPK2, NFIA, BARHL2, LHFPL3, ATAD2B, CD47
